Transcription factor: ZMAT1 (zinc finger matrin-type 1)
Species: Homo sapiens
Database: ChEA3 tissue library, prostate
Content: genes co-expressed with the factor in samples of this tissue

Co-expressed genes (300):
NKTR SLC25A27 AHI1 SECISBP2 PNISR SHPRH ZNF814 RP11-124L9.2 N4BP2L2 ENOSF1 ARID1B AC009060.1 AP000347.2 MPDZ REV3L NPIPB4 ABCA5 ZNF83 TSHZ2 WDR27 GTF2IRD2 GPRASP1 ATXN3 GK5 CFLAR
BAZ2B LPP ANKRD36 ZBTB20 ALG13 CCDC125 ICA1L STAG3 POLR2J3 AC073333.1 ECHDC2 CATSPER2 ZNF875 TVP23C ZNF224 TTC14 SORBS2 CFAP70 CARINH RP11-437B10.1 RP11-1023L17.1 GPM6B AKR1B15 MAPK10 LRP2BP
ZNF562 ARL17B MBD5 LRRTM2 DMD RP11-1264N5.1 SPDYA CFAP44 PAPPA TAS2R30 ZNF587B PARD3B SYTL4 NPHP3 ZNF333 HOOK3 LRCH3 MPV17L PBX1 RORA PLEKHA5 ZNF33A ZNF587 CC2D2A ZFP14
FAM47E ZNF841 TTLL3 TCF4 APOL4 RGPD6 NAIP ACOT11 ZNF493 LRRC37A3 AC092881.1 ZNF767P TNRC6B OGG1 PHYKPL PCSK7 ZNF445 PHC3 KDM5D HLA-DQA1 TTC3 SPDYE16 DDX17 LHFPL5 PPP1R12B
GOLGA2P5 NOTCH2NLA SMAD2 MDM4 CA5B PBOV1 MLYCD OPHN1 TXLNGY POU5F2 CSPG4P12 GTF2IRD2B FGF13 GCC2 ARMCX4 ZNF10 RP11-9J18.1 AMN1 TAB3 ATXN1 B4GALNT2 PFN1P2 REL ERVW-1 RUFY3
AL136097.1 SYNPO2 UTRN GARNL3 ZNF621 NHSL2 ABI2 AC074141.3 ZNF483 EFHC1 LRRN3 WTIP ZSCAN30 HSPD1P11 TNRC6C SPATA31G1 SMG6 DMTF1 DPY19L3 MAGI2 UNC80 LONRF2 RP11-188C12.2 RP11-274B21.1 CEP43
CACNB2 UBAP1L NME9 GOLGA8N AOPEP SLC22A5 FAM241A PLA2R1 TET2 RPL32P3 NPIPB5 NOPCHAP1 ZNF891 ZNF280D RIC3 SMG1P7 PRSS48 SPDYE10 ITGA1 ZNF331 ZNF667 ZNF37BP MYO9A ZNF233 RP11-226E21.4
SPDYE15 ZNF334 ALPK1 DIP2C-AS1 MFSD1P1 ZNF417 LINC02898 RBM47 AAK1 KLRD1 ANKLE1 ABCA9 ZNF277 SMARCA2 STARD9 MED28 ATXN2 PDE6A UBN2 CLN5 CNKSR3 GRK3 SMG1 TIGD1 MACROD2
RASGEF1B UNC5C BBIP1 GOLGB1 CHD2 AGO3 HERC2P9 LUC7L2 AASS FARP1 ABCA8 OSGEP MECP2 CEP95 NFIB L3MBTL1 BLTP1 MTRFR AC010240.2 PCLO AC026248.1 TRIM38 TMEM212 RP11-347C12.1 TEX9
SYNE1 RUNX1T1 AF111168.1 MEIS1 MTMR10 AL023806.1 XAF1 CYB5R4 ZNF292 ZNF26 AC008810.1 AL135745.1 RP11-848G14.5 CPLANE1 C12orf76 KLF8 RGPD5 ATXN7 CRYBB2P1 HELB ZNF577 LONP2 PTCHD1 INTS6 NSUN7
FAM133B NRIP2 FRA10AC1 AC017081.1 AC017081.3 CDRT4 FAM120B ANKRD44 CPNE4 ATP9B ZKSCAN1 ELK4 ANKRD12 POGZ GSTM2 KCNMB1 ZNF662 NEDD4 KYNU MRTFB CARD8 WSB1 TRIM56 ZNF470 ACSM2A
STK33 DMAC2L MYORG ZNF559-ZNF177 ZNF571 ELF2 PCMTD1 ACSM2B WFDC1 BOD1L1 ABCA6 GPR155 FSIP2 SYT17 GALR1 PDE5A TCAF2 NPIPA1 INTU GSDMB CHD9 ZNF528 ESR1 FAM221A C2CD3
